abnormal telomere-nuclear envelope distance during vegetative growth
Schizosaccharomyces pombe, PomBase single-locus phenotype annotations

A physical cellular phenotype observed in the vegetative growth phase of the life cycle in which the distance between one or more telomeres and the nuclear envelope is abnormal (i.e. greater or less than the distance in wild type cells).

Identifier: FYPO:0004790
Synonyms: abnormal distance between telomeres and nuclear envelope during vegetative growth
Parent terms: is a abnormal subcellular component during vegetative growth
Child terms with annotated genes: increased telomere-nuclear envelope distance during mitotic G2 phase (3); decreased telomere-nuclear envelope distance during mitotic G2 phase (1); decreased telomere-nuclear envelope distance during mitotic M phase (1); increased telomere-nuclear envelope distance during mitosis (1)

Genes whose perturbation gives this phenotype (2):
- bqt4 (integral nuclear inner membrane protein Bqt4): bqt4delta (deletion, microscopy) PMID:25798942
- lem2 (LEM domain nuclear inner membrane protein Heh1/Lem2): lem2deltaC (partial_amino_acid_deletion, Not assayed or wild type, microscopy) PMID:26744419

Further genes annotated to more specific terms (2):
- cka1 (serine/threonine protein kinase Cka1)
- rap1 (telomere-binding protein Rap1)
